Organism: Danio rerio
Source: FishEnrichr library GO Biological Process 2018
Set type: genes annotated to a Gene Ontology biological process

Genes (51):
- mst1 (macrophage stimulating 1)
- loxl3a (lysyl oxidase like 3a)
- tlr4ba (toll-like receptor 4b, duplicate a)
- sgk1 (serum/glucocorticoid regulated kinase 1)
- tlr3 (toll-like receptor 3)
- ccl39.6 (chemokine (C-C motif) ligand 39, duplicate 6)
- uhrf1 (ubiquitin-like with PHD and ring finger domains 1)
- pla2g4aa (phospholipase A2, group IVAa (cytosolic, calcium-dependent))
- ccl25b (C-C motif chemokine ligand 25b)
- mapkapk2b (MAPK activated protein kinase 2b)
- tbxa2r (thromboxane A2 receptor)
- irg1l (immunoresponsive gene 1, like)
- ptger1c (prostaglandin E receptor 1c (subtype EP1))
- ptger1b (prostaglandin E receptor 1b (subtype EP1))
- relb (RELB proto-oncogene, NF-kB subunit)
- si:dkey-117a8
- si:ch211-137j23
- zgc:153631 (zgc:153631)
- tlr20
- c5ar1 (complement C5a receptor 1)
- cxcl20 (chemokine (C-X-C motif) ligand 20)
- ccl25a (C-C motif chemokine ligand 25a)
- c3ar1 (C3a anaphylatoxin chemotactic receptor)
- ptger4c (prostaglandin E receptor 4 (subtype EP4) c)
- tlr2 (toll-like receptor 2)
- ptger1a (prostaglandin E receptor 1a (subtype EP1))
- tlr1 (toll-like receptor 1)
- mapkapk2a (MAPK activated protein kinase 2a)
- ccl36
- mmp9 (matrix metallopeptidase 9)
- nos2b (nitric oxide synthase 2b, inducible)
- ptger4b (prostaglandin E receptor 4 (subtype EP4) b)
- zgc:153759 (zgc:153759)
- tlr4bb (toll-like receptor 4b, duplicate b)
- rel (REL proto-oncogene, NF-kB subunit)
- ccl44 (chemokine (C-C motif) ligand 44)
- ccl34b
- rela (RELA proto-oncogene, NF-kB subunit a)
- lta4h (leukotriene A4 hydrolase)
- ccl35
- ptger4a (prostaglandin E receptor 4 (subtype EP4) a)
- LOC567656
- ccl38a
- ccl38
- ptger3 (prostaglandin E receptor 3 (subtype EP3))
- cxcl18b (chemokine (C-X-C motif) ligand 18b)
- loxl3b (lysyl oxidase like 3b)
- LOC101884623
- cd44b (CD44 molecule (IN blood group) b)
- nos2a (nitric oxide synthase 2a, inducible)
- ptgir (prostaglandin I2 receptor)

Gene set: inflammatory response (GO:0006954)
